Premature Birth
Homo sapiens, DisGeNET, curated associations

UMLS: C0151526
Class: Pathologic Function

Associated genes (11):
- TNF (tumor necrosis factor): score 0.33; CTD; 1 papers
- IL4 (interleukin 4): score 0.32; CTD; 1 papers
- IL6 (interleukin 6): score 0.32; CTD; 1 papers
- CAT (catalase): score 0.30; CTD; 1 papers
- EDN1 (endothelin 1): score 0.30; CTD; 1 papers
- LTF (lactotransferrin): score 0.30; CTD; 1 papers
- MBL2 (mannose binding lectin 2): score 0.30; CTD; 1 papers
- MMP9 (matrix metallopeptidase 9): score 0.30; CTD; 1 papers
- OGG1 (8-oxoguanine DNA glycosylase): score 0.30; CTD; 1 papers
- PTGS2 (prostaglandin-endoperoxide synthase 2): score 0.30; CTD; 2 papers
- SOD2 (superoxide dismutase 2): score 0.30; CTD; 1 papers
